ZNF197 (zinc finger protein 197)
Homo sapiens, ChEA3 tissue library, heart

Content: genes co-expressed with the factor in samples of this tissue

Co-expressed genes (300):
TBC1D5, ZNF250, BTAF1, ZNF570, CEP290, DOP1A, UBXN7, ZNF426, ABRAXAS1, NSD3, SETDB1, ZNF33B, RLF, ZNF610, KRABD5, MIER3, LMBR1, ZFP14, UBR5, IREB2, ZFP82, RBAK, CEP43, EDRF1, ZNF12,
PIK3C3, MAGI3, GPATCH2L, SPATA7, ZNF595, LTN1, ZNF776, ZNF326, ARL10, ESCO1, LEMD3, ZNF790, SF3B1, OFD1, GSTCD, ZMYM4, CCDC88A, ZKSCAN5, THUMPD1, HACE1, ZNF721, RALGPS2, U2SURP, USP45, ZNF429,
TTC21B, ZNF329, SOS1, ZNF226, GABPB1, OSBPL9, ZNF45, TP53BP1, SMAD2, TUT4, METTL15, ZBTB1, ZNF510, ZNF268, FAM13A, ZNF420, TAF2, ZNF451, DENND4C, APPBP2, PMS1, DZIP3, SIKE1, TNKS2, CNOT10,
MBTD1, CHD6, PTBP2, GPATCH2, DIXDC1, PLAG1, ZNF33A, ZNF138, GTF3C3, SMAD5, CDK19, ZFYVE16, RAPGEF6, CEP57, MORC3, CDK13, JMJD1C, USP6NL, ZKSCAN8, BTBD7, PRPF39, ICE2, ARMH4, TTC12, DMXL2,
EFL1, MRPL42, FAM76B, HLTF, HNRNPLL, VPS54, HECTD2, MYNN, ANGEL2, CCNT2, SPICE1, ZSCAN12, DHX57, CEP44, NCBP1, DCLRE1C, ZNF141, PAPOLG, CHM, ATAD2B, DHX40, ANKRD26, TFDP2, TUBGCP5, ASXL2,
FOCAD, ZDBF2, ZNF737, KLHL11, ZNF614, MCM9, MYO9A, RBM26, MIB1, ZNF791, ZNF431, ZNF84, MAPK8, ATF7IP, WDR19, POLR2B, TCF12, ZNF14, BIRC6, PRR3, ZNF81, ZNF146, ZNF780A, ZBTB10, PANK3,
ZNF254, ELP3, MPHOSPH9, RBM41, ATF2, ZNF551, ZRANB3, ARFGEF1, PTAR1, PDS5B, ZNF28, GON4L, ZNF285, ZNF599, TPR, ZNF627, SCAF11, LINC02210, ZNF445, ZNF594, COG8, LCORL, PHF6, THOC1, PDCD7,
POLR1B, FBXL2, YY1, ARHGAP42, ZNF606, ZNF700, MED23, MAP9, CUL9, CD2AP, N4BP2, ZNF44, SCAND2P, PPWD1, ZNF333, RANBP2, RIT1, ANAPC1, SESTD1, SUCO, TRAPPC8, ZNF235, CDK8, TARBP1, PNISR,
MKLN1, MALT1, NPHP3, GEMIN5, ZNF616, GPRASP3, CCDC90B, VIRMA, CEP83, EXOC2, AP3B1, TNKS, LNPK, ZNF343, BET1, TRAF6, ITCH, LRP6, KDM4C, SMC6, TIAL1, ZBTB35, ZBTB8B, ELF2, RSBN1,
ZNF543, NCAPD3, MAP3K2, PURB, MOB1B, TPP2, ZNF554, PHLPP2, RASGRP1, RSL1D1, RHOBTB3, RBBP5, ZNF75D, CNOT6, WDR27, GIGYF2, VHL, NCBP3, SENP5, CHD8, ZNF354C, BCL2L11, S100PBP, YEATS2, KCTD3,
ZNF225, RBFOX2, MIA3, IWS1, MAP3K4, CRNKL1, ZNF879, BCLAF1, SUZ12, CNTRL, PIBF1, ZNF615, WDFY3, PRMT9, ZNF573, CSRNP3, ERCC6L2, STAG1, ZFP1, SNAPC3, ZBTB5, NRIP1, SYDE2, REV3L, MAP2K4,
SPEF2, TASOR, ZNF480, MSH3, RP11-437B10.1, CDC27, TTC28, TDP1, MFSD11, PPP4R3A, NBAS, EXOSC2, KLF12, MLH3, PEX1, PDP2, KMT5B, SKIDA1, RNPC3, DFFA, MATR3, CAPN7, ZNF549, DENND6A, LRRC58
